# Taste

Organism: Homo sapiens
Source: Harmonizome dataset HuGE Navigator Gene-Phenotype Associations
Set type: phenotype
Association: gene-phenotype associations by automated GWAS curation
Measurement: genetic association by text-mining

Genes (42):
- PLCB2 (phospholipase C beta 2)
- TAS2R16 (taste 2 receptor member 16)
- GNAT3 (G protein subunit alpha transducin 3)
- TCF7L2 (transcription factor 7 like 2)
- ITPR3 (inositol 1,4,5-trisphosphate receptor type 3)
- TAS2R9 (taste 2 receptor member 9)
- TAS2R60 (taste 2 receptor member 60)
- DRD2 (dopamine receptor D2)
- GRM1 (glutamate metabotropic receptor 1)
- TAS2R4 (taste 2 receptor member 4)
- LRRK2 (leucine rich repeat kinase 2)
- ARMS2 (age-related maculopathy susceptibility 2)
- LEPR (leptin receptor)
- GNB3 (G protein subunit beta 3)
- LEP (leptin)
- TAS1R3 (taste 1 receptor member 3)
- CFH (complement factor H)
- CAPN10 (calpain 10)
- PTPN22 (protein tyrosine phosphatase non-receptor type 22)
- OR7D4 (olfactory receptor family 7 subfamily D member 4)
- SLC6A3 (solute carrier family 6 member 3)
- CA6 (carbonic anhydrase 6)
- CYP3A5 (cytochrome P450 family 3 subfamily A member 5)
- TAS2R31 (taste 2 receptor member 31)
- OPRM1 (opioid receptor mu 1)
- TAS2R43 (taste 2 receptor member 43)
- TAS2R50 (taste 2 receptor member 50)
- TAS1R1 (taste 1 receptor member 1)
- TRPA1 (transient receptor potential cation channel subfamily A member 1)
- SLC6A4 (solute carrier family 6 member 4)
- GRM4 (glutamate metabotropic receptor 4)
- TAS2R38 (taste 2 receptor member 38)
- TRPM5 (transient receptor potential cation channel subfamily M member 5)
- AGT (angiotensinogen)
- TAS2R19 (taste 2 receptor member 19)
- TAS1R2 (taste 1 receptor member 2)
- DRD4 (dopamine receptor D4)
- GNG13 (G protein subunit gamma 13)
- CD36 (CD36 molecule (CD36 blood group))
- TAS2R46 (taste 2 receptor member 46)
- RET (ret proto-oncogene)
- SCNN1D (sodium channel epithelial 1 subunit delta)
